Organism: Homo sapiens
Source: Gene Ontology annotations
Aspect: biological process
Evidence codes: IDA direct assay; IEA electronic annotation; IGI genetic interaction; IMP mutant phenotype; ISS sequence or structural similarity

Genes annotated directly (26):
- BMPER (BMP binding endothelial regulator): involved in, IGI with RNAcentral:URS0000535FDD_9606 (occurs in endothelial cell of umbilical vein) PMID:28124060
- CLIC3 (CLIC family member 3): involved in, IDA PMID:28198360
- DLL1 (delta like canonical Notch ligand 1): involved in, ISS; IEA
- DSG2 (desmoglein 2): involved in, IMP PMID:27338829; IEA
- FGF1 (fibroblast growth factor 1): involved in, IMP PMID:23469107; IEA
- FGF2 (fibroblast growth factor 2): involved in, IDA (occurs in endothelial cell of umbilical vein) PMID:16756958; IMP PMID:23469107; IEA
- FUT1 (fucosyltransferase 1 (H blood group)): involved in, IMP PMID:18205178
- ITGA5 (integrin subunit alpha 5): involved in, IMP PMID:19460962
- JAK1 (Janus kinase 1): involved in, IGI with RNAcentral:URS00002075FA_9606 PMID:20299512
- JMJD8 (jumonji domain containing 8): involved in, IMP PMID:27199445
- KLF4 (KLF transcription factor 4): involved in, IGI with RNAcentral:URS0000591950_9606 (occurs in endothelial cell of umbilical vein) PMID:27431648
- MIR1-1 (microRNA 1-1): involved in, IDA (occurs in cardiac muscle myoblast) PMID:23625462
- MIR1224 (microRNA 1224): involved in, IDA (occurs in endothelial cell of umbilical vein) PMID:28717225
- MIR125A (microRNA 125a): involved in, IDA (occurs in endothelial cell of umbilical vein) PMID:27252357
- MIR126 (microRNA 126): involved in, IGI with GATA2 (occurs in endothelial cell of umbilical vein) PMID:27780851
- MIR30B (microRNA 30b): involved in, IDA (occurs in blood vessel endothelial cell) PMID:23086751
- MIR31 (microRNA 31): involved in, IDA (occurs in endothelial cell of umbilical vein) PMID:26933040
- MIR92A1 (microRNA 92a-1): involved in, IDA (occurs in endothelial cell of umbilical vein; part of cellular stress response to acid chemical) PMID:26299712
- PDPK1 (3-phosphoinositide dependent protein kinase 1): involved in, IMP (occurs in endothelial cell of umbilical vein) PMID:26235810
- PKM (pyruvate kinase M1/2): involved in, IMP PMID:27199445
- S100A1 (S100 calcium binding protein A1): involved in, IDA (occurs in microvascular endothelial cell) PMID:24244340
- SMAD1 (SMAD family member 1): involved in, IMP (occurs in endothelial cell of umbilical vein) PMID:24047927
- TGM2 (transglutaminase 2): involved in, IDA PMID:28198360
- TJP1 (tight junction protein 1): involved in, IMP (occurs in microvascular endothelial cell) PMID:25753039
- TNN (tenascin N): involved in, IDA PMID:19884327
- VEGFA (vascular endothelial growth factor A): involved in, IGI with RNAcentral:URS000007F792_9606 (occurs in endothelial cell of umbilical vein) PMID:25251394; IDA (occurs in endothelial cell of umbilical vein; part of cellular stress response to acid chemical) PMID:26299712

Genes annotated directly: involved in, IEA (5):
GHRL, JCAD, GHSR, HMGB1, IL10

Complexes and other annotated entities (2):
- Tenascin-W complex: involved in, IDA PMID:19884327
- hsa-miR-155-5p: involved in, IDA (occurs in endothelial cell of umbilical vein) PMID:27731397

GO term: positive regulation of sprouting angiogenesis
Any process that activates or increases the frequency, rate or extent of sprouting angiogenesis.
Identifier: GO:1903672
Synonyms: up regulation of sprouting angiogenesis; up-regulation of sprouting angiogenesis; upregulation of sprouting angiogenesis
Parent terms: is a positive regulation of angiogenesis; is a regulation of sprouting angiogenesis
Regulates: positively regulates sprouting angiogenesis
